# TBX22

Organism: Homo sapiens
Source: miEAA, miRTarBase mature

microRNAs (2):
- hsa-miR-124-3p
- hsa-miR-335-5p
